Spinal cord injuries
Homo sapiens, miEAA, MNDR precursor

microRNAs (421):
hsa-let-7a-1, hsa-let-7a-2, hsa-let-7a-3, hsa-let-7b, hsa-let-7c, hsa-let-7d, hsa-let-7e, hsa-let-7g, hsa-let-7i, hsa-mir-100, hsa-mir-106a, hsa-mir-106b, hsa-mir-107, hsa-mir-10a, hsa-mir-10b, hsa-mir-1179, hsa-mir-1180, hsa-mir-1181, hsa-mir-1183, hsa-mir-1202, hsa-mir-1207, hsa-mir-122, hsa-mir-1224, hsa-mir-1227, hsa-mir-1228,
hsa-mir-1229, hsa-mir-1231, hsa-mir-1234, hsa-mir-1236, hsa-mir-1245a, hsa-mir-1245b, hsa-mir-1246, hsa-mir-1247, hsa-mir-1249, hsa-mir-1256, hsa-mir-1258, hsa-mir-125a, hsa-mir-126, hsa-mir-1260a, hsa-mir-1266, hsa-mir-127, hsa-mir-1271, hsa-mir-1273c, hsa-mir-1275, hsa-mir-1286, hsa-mir-1287, hsa-mir-1290, hsa-mir-1293, hsa-mir-1296, hsa-mir-1297,
hsa-mir-1299, hsa-mir-1301, hsa-mir-1303, hsa-mir-1305, hsa-mir-130a, hsa-mir-130b, hsa-mir-132, hsa-mir-1322, hsa-mir-1323, hsa-mir-133b, hsa-mir-134, hsa-mir-135b, hsa-mir-136, hsa-mir-137, hsa-mir-139, hsa-mir-140, hsa-mir-141, hsa-mir-142, hsa-mir-143, hsa-mir-144, hsa-mir-145, hsa-mir-1469, hsa-mir-146a, hsa-mir-146b, hsa-mir-1471,
hsa-mir-147a, hsa-mir-147b, hsa-mir-148a, hsa-mir-148b, hsa-mir-149, hsa-mir-150, hsa-mir-151a, hsa-mir-151b, hsa-mir-152, hsa-mir-154, hsa-mir-155, hsa-mir-15a, hsa-mir-15b, hsa-mir-16-1, hsa-mir-16-2, hsa-mir-17, hsa-mir-181c, hsa-mir-181d, hsa-mir-182, hsa-mir-1827, hsa-mir-183, hsa-mir-184, hsa-mir-185, hsa-mir-186, hsa-mir-187,
hsa-mir-188, hsa-mir-18a, hsa-mir-18b, hsa-mir-1909, hsa-mir-190a, hsa-mir-190b, hsa-mir-191, hsa-mir-1915, hsa-mir-192, hsa-mir-193a, hsa-mir-193b, hsa-mir-194-1, hsa-mir-195, hsa-mir-196b, hsa-mir-197, hsa-mir-198, hsa-mir-199b, hsa-mir-19a, hsa-mir-200a, hsa-mir-200b, hsa-mir-200c, hsa-mir-202, hsa-mir-204, hsa-mir-205, hsa-mir-206,
hsa-mir-208a, hsa-mir-208b, hsa-mir-20a, hsa-mir-20b, hsa-mir-21, hsa-mir-210, hsa-mir-211, hsa-mir-2110, hsa-mir-212, hsa-mir-214, hsa-mir-215, hsa-mir-216a, hsa-mir-216b, hsa-mir-217, hsa-mir-22, hsa-mir-221, hsa-mir-222, hsa-mir-223, hsa-mir-224, hsa-mir-2355, hsa-mir-23a, hsa-mir-23b, hsa-mir-25, hsa-mir-26b, hsa-mir-27a,
hsa-mir-27b, hsa-mir-28, hsa-mir-2861, hsa-mir-296, hsa-mir-297, hsa-mir-298, hsa-mir-299, hsa-mir-29a, hsa-mir-29c, hsa-mir-300, hsa-mir-301a, hsa-mir-301b, hsa-mir-302a, hsa-mir-302b, hsa-mir-302c, hsa-mir-302d, hsa-mir-302e, hsa-mir-302f, hsa-mir-30a, hsa-mir-30b, hsa-mir-30d, hsa-mir-30e, hsa-mir-31, hsa-mir-3148, hsa-mir-3151,
hsa-mir-3163, hsa-mir-3186, hsa-mir-3196, hsa-mir-32, hsa-mir-320a, hsa-mir-320e, hsa-mir-323a, hsa-mir-323b, hsa-mir-324, hsa-mir-325, hsa-mir-326, hsa-mir-328, hsa-mir-330, hsa-mir-331, hsa-mir-335, hsa-mir-337, hsa-mir-338, hsa-mir-339, hsa-mir-33a, hsa-mir-33b, hsa-mir-340, hsa-mir-342, hsa-mir-345, hsa-mir-346, hsa-mir-34a,
hsa-mir-34b, hsa-mir-34c, hsa-mir-361, hsa-mir-362, hsa-mir-363, hsa-mir-365a, hsa-mir-365b, hsa-mir-367, hsa-mir-369, hsa-mir-370, hsa-mir-371a, hsa-mir-372, hsa-mir-373, hsa-mir-374a, hsa-mir-374b, hsa-mir-376b, hsa-mir-376c, hsa-mir-377, hsa-mir-378a, hsa-mir-378b, hsa-mir-378c, hsa-mir-378e, hsa-mir-378f, hsa-mir-378g, hsa-mir-378h,
hsa-mir-378i, hsa-mir-379, hsa-mir-381, hsa-mir-382, hsa-mir-383, hsa-mir-384, hsa-mir-3940, hsa-mir-409, hsa-mir-410, hsa-mir-411, hsa-mir-421, hsa-mir-422a, hsa-mir-423, hsa-mir-424, hsa-mir-425, hsa-mir-4257, hsa-mir-429, hsa-mir-4306, hsa-mir-431, hsa-mir-432, hsa-mir-433, hsa-mir-448, hsa-mir-449a, hsa-mir-449b, hsa-mir-449c,
hsa-mir-450b, hsa-mir-451a, hsa-mir-451b, hsa-mir-452, hsa-mir-454, hsa-mir-455, hsa-mir-483, hsa-mir-484, hsa-mir-485, hsa-mir-486-1, hsa-mir-487a, hsa-mir-487b, hsa-mir-488, hsa-mir-489, hsa-mir-490, hsa-mir-491, hsa-mir-492, hsa-mir-493, hsa-mir-494, hsa-mir-495, hsa-mir-497, hsa-mir-498, hsa-mir-499a, hsa-mir-499b, hsa-mir-500a,
hsa-mir-500b, hsa-mir-501, hsa-mir-502, hsa-mir-503, hsa-mir-504, hsa-mir-505, hsa-mir-506, hsa-mir-507, hsa-mir-508, hsa-mir-510, hsa-mir-511, hsa-mir-513b, hsa-mir-513c, hsa-mir-517a, hsa-mir-517c, hsa-mir-518b, hsa-mir-518c, hsa-mir-518e, hsa-mir-518f, hsa-mir-519b, hsa-mir-519c, hsa-mir-519d, hsa-mir-519e, hsa-mir-520a, hsa-mir-520b,
hsa-mir-520c, hsa-mir-520d, hsa-mir-520e, hsa-mir-520f, hsa-mir-520g, hsa-mir-520h, hsa-mir-522, hsa-mir-523, hsa-mir-524, hsa-mir-525, hsa-mir-526b, hsa-mir-527, hsa-mir-532, hsa-mir-539, hsa-mir-542, hsa-mir-544a, hsa-mir-544b, hsa-mir-545, hsa-mir-548b, hsa-mir-548c, hsa-mir-551a, hsa-mir-552, hsa-mir-557, hsa-mir-561, hsa-mir-564,
hsa-mir-567, hsa-mir-569, hsa-mir-570, hsa-mir-571, hsa-mir-572, hsa-mir-574, hsa-mir-575, hsa-mir-577, hsa-mir-582, hsa-mir-583, hsa-mir-584, hsa-mir-589, hsa-mir-590, hsa-mir-591, hsa-mir-592, hsa-mir-593, hsa-mir-595, hsa-mir-596, hsa-mir-598, hsa-mir-599, hsa-mir-600, hsa-mir-601, hsa-mir-602, hsa-mir-603, hsa-mir-605,
hsa-mir-608, hsa-mir-610, hsa-mir-611, hsa-mir-612, hsa-mir-614, hsa-mir-615, hsa-mir-616, hsa-mir-617, hsa-mir-619, hsa-mir-621, hsa-mir-622, hsa-mir-624, hsa-mir-625, hsa-mir-627, hsa-mir-628, hsa-mir-629, hsa-mir-630, hsa-mir-632, hsa-mir-633, hsa-mir-635, hsa-mir-636, hsa-mir-637, hsa-mir-638, hsa-mir-640, hsa-mir-641,
hsa-mir-642a, hsa-mir-642b, hsa-mir-646, hsa-mir-647, hsa-mir-648, hsa-mir-650, hsa-mir-652, hsa-mir-654, hsa-mir-655, hsa-mir-657, hsa-mir-658, hsa-mir-659, hsa-mir-660, hsa-mir-661, hsa-mir-662, hsa-mir-663a, hsa-mir-663b, hsa-mir-668, hsa-mir-671, hsa-mir-675, hsa-mir-708, hsa-mir-711, hsa-mir-718, hsa-mir-744, hsa-mir-758,
hsa-mir-760, hsa-mir-765, hsa-mir-766, hsa-mir-767, hsa-mir-769, hsa-mir-873, hsa-mir-874, hsa-mir-885, hsa-mir-922, hsa-mir-92b, hsa-mir-93, hsa-mir-933, hsa-mir-935, hsa-mir-938, hsa-mir-942, hsa-mir-944, hsa-mir-95, hsa-mir-96, hsa-mir-98, hsa-mir-99a, hsa-mir-99b
